microRNA set: CAGCCAC
Species: Homo sapiens
Database: miEAA, miRBase Seed family mature

microRNAs (1):
hsa-miR-4691-3p
